Organism: Sus scrofa
Source: Gene Ontology annotations
Aspect: molecular function
Evidence codes: IBA biological aspect of ancestor; IEA electronic annotation

Genes annotated directly (7):
- ABITRAM: enables, IBA
- MYL4 (myosin light chain 4): enables, IBA; IEA
- PFN4 (profilin family member 4): enables, IBA
- TMSB15C (thymosin beta 15C): enables, IEA; IBA
- TMSB4X (thymosin beta 4 X-linked): enables, IEA; IBA
- TWF2: enables, IBA; IEA
- Z4YP56: enables, IEA; IBA

Genes annotated directly: enables, IEA (13):
A0A8W4FKB0 COBLL1 CORO1A FRMD4B LIMA1 LMOD2 MRTFA MTSS1 MYL3 PKNOX2 PRKCE TMSB10 TMSB15A

GO term: actin monomer binding
Binding to monomeric actin, also known as G-actin.
Identifier: GO:0003785
Synonyms: G actin binding
Parent terms: is a actin binding
